Organism: Sus scrofa
Source: Gene Ontology annotations
Aspect: biological process
Evidence codes: IBA biological aspect of ancestor; IEA electronic annotation; ISS sequence or structural similarity

Genes annotated directly (4):
- PGM2 (phosphoglucomutase 2): involved in, IBA
- PRTFDC1 (phosphoribosyl transferase domain containing 1): involved in, IEA
- HPRT1 (hypoxanthine phosphoribosyltransferase 1): involved in, IEA; ISS
- ADK (adenosine kinase): involved in, IEA

GO term: purine ribonucleoside salvage
Any process which produces a purine nucleoside from derivatives of it, without de novo synthesis.
Identifier: GO:0006166
Parent terms: is a purine-containing compound salvage; is a nucleoside salvage; is a purine ribonucleoside biosynthetic process
